Organism: Saccharomyces cerevisiae S288C
Source: Gene Ontology annotations
Aspect: cellular component
Evidence codes: IBA biological aspect of ancestor; IDA direct assay; NAS non-traceable author statement

Genes annotated directly (7):
- ALG1 (chitobiosyldiphosphodolichol beta-1,4 mannosyltransferase): is active in, IDA PMID:29939232
- RTN1 (Rtn1p): located in, IDA PMID:16624861
- SEC20 (Sec20p): located in, NAS PMID:9214619
- SEC22 (SNAP receptor SEC22): located in, NAS PMID:9214619
- UFE1 (Ufe1p): located in, NAS PMID:9214619
- USE1 (SNAP receptor USE1): located in, IDA PMID:12893879; NAS PMID:9214619
- YPF1 (aspartic endopeptidase): is active in, IBA

Complexes and other annotated entities (1):
- Endoplasmic reticulum snare complex UFE1-USE1-SEC20-SEC22: located in, NAS PMID:9214619

GO term: cytoplasmic side of endoplasmic reticulum membrane
The leaflet of the endoplasmic reticulum membrane that faces the cytoplasm, including any protein embedded in, attached to, or peripherally associated with it.
Identifier: GO:0098554
Parent terms: is a cytoplasmic side of membrane; part of endoplasmic reticulum membrane
